ovarian cyst
Rattus norvegicus, Rat Genome Database disease ontology annotations

An ovarian disease that is characterized by the presence of a fluid-filled sac and is located in the ovary.

Identifier: DOID:5119
Synonyms: ovarian cysts
Parent terms: is a ovarian disease; is a Cysts
Child terms with annotated genes: polycystic ovary syndrome (177)
Evidence codes: ISO sequence orthology

Genes annotated directly (40):
- Col4a1 (collagen type IV alpha 1 chain): ISO from ClinVar PMID:25741868
- Fgd2 (FYVE, RhoGEF and PH domain containing 2): ISO from CTD PMID:21239663
- Nr2f1 (nuclear receptor subfamily 2, group F, member 1): ISO from CTD PMID:21239663
- Sfrp4 (secreted frizzled-related protein 4): ISO from CTD PMID:21239663
- Cacnb3 (calcium voltage-gated channel auxiliary subunit beta 3): ISO from CTD PMID:21239663
- Ang (angiogenin): ISO from CTD PMID:21239663
- Timd4 (T-cell immunoglobulin and mucin domain containing 4): ISO from CTD PMID:21239663
- Nmt2 (N-myristoyltransferase 2): ISO from CTD PMID:21239663
- Prkn (parkin RBR E3 ubiquitin protein ligase): ISO from CTD PMID:21239663
- Madcam1 (mucosal vascular addressin cell adhesion molecule 1): ISO from CTD PMID:21239663
- Cfd (complement factor D): ISO from CTD PMID:21239663
- Gjb4 (gap junction protein, beta 4): ISO from ClinVar PMID:25741868
- Cyp17a1 (cytochrome P450, family 17, subfamily a, polypeptide 1): ISO from CTD PMID:18645707
- Col11a1 (collagen type XI alpha 1 chain): ISO from CTD PMID:21239663
- Gabra1 (gamma-aminobutyric acid type A receptor subunit alpha 1): ISO from CTD PMID:21239663
- Tmem59l (transmembrane protein 59-like): ISO from CTD PMID:21239663
- Rpl5 (ribosomal protein L5): ISO from CTD PMID:21239663
- Atp6v0d2 (ATPase H+ transporting V0 subunit D2): ISO from CTD PMID:21239663
- Nxph2 (neurexophilin 2): ISO from CTD PMID:21239663
- Ihh (Indian hedgehog signaling molecule): ISO from CTD PMID:21239663
- Nfkb1 (nuclear factor kappa B subunit 1): ISO from CTD PMID:21239663
- Magohb (mago homolog B, exon junction complex subunit): ISO from CTD PMID:21239663
- Gkn1 (gastrokine 1): ISO from CTD PMID:21239663
- Ehmt1 (euchromatic histone lysine methyltransferase 1): ISO from ClinVar PMID:25741868
- Cdh3 (cadherin 3): ISO from CTD PMID:21239663
- Smarcb1 (SWI/SNF related BAF chromatin remodeling complex subunit B1): susceptibility, ISO PMID:29684361
- Iars2 (isoleucyl-tRNA synthetase 2, mitochondrial): ISO from CTD PMID:21239663
- C1qb (complement C1q B chain): ISO from CTD PMID:21239663
- Ofd1 (Ofd1 centriole and centriolar satellite protein): ISO from ClinVar PMID:25741868
- Gpr34 (G protein-coupled receptor 34): ISO from CTD PMID:21239663
- Tmod1 (tropomodulin 1): ISO from CTD PMID:21239663
- Vhl (von Hippel-Lindau tumor suppressor): susceptibility, ISO PMID:29684361
- Ms4a1 (membrane spanning 4-domains A1): ISO from CTD PMID:21239663
- Agtr2 (angiotensin II receptor, type 2): ISO from CTD PMID:21239663
- Ptger4 (prostaglandin E receptor 4): ISO from CTD PMID:21239663
- Ptgs1 (prostaglandin-endoperoxide synthase 1): ISO from CTD PMID:21239663
- Ikzf1 (IKAROS family zinc finger 1): ISO from ClinVar PMID:28492532
- Pex14 (peroxisomal biogenesis factor 14): ISO from CTD PMID:21239663
- Tmbim4 (transmembrane BAX inhibitor motif containing 4): ISO from CTD PMID:21239663
- Mfap2 (microfibril associated protein 2): ISO from CTD PMID:21239663

Further genes annotated to more specific terms (176):
Abcb6, Adamts7, Adarb1, Adgrd2, Adipoq, Adm, Adra1a, Adra1b, Adra1d, Adrb2, Adrb3, Akr1c1, Akr1c2, Akr1c3, Akt2, Amh, Anln, Arhgap23, Arhgap30, Arid1b, Aspm, Atf1, Atp5f1b, Azgp1, Bax,
Bbof1, Bcl11a, Bcl2, Bloc1s3, Bmp15, Camk2d, Capn10, Carmil3, Cav1, Ccnb1, Ccne2, Cd36, Cdc6, Cdh15, Cep55, Cimap1b, Cks2, Cldn4, Cmtr2, Cntrob, Comt, Cyp19a1, Cyp1a1, Dact3, Dcbld2,
Ddx54, Dlg4, Dmd, Elavl3, Emsy, Errfi1, Fbxo44, Fgf18, Flt4, Foxp3, Fshr, Fst, Fut7, Gab1, Gdf9, Gip, Gnas, Gp1bb, Gpx3, Hacd1, Hells, Hmmr, Hook3, Hsd17b7, Hsd3b1,
Hsd3b2, Igf1, Ighg1, Il34, Ins2, Iqcc, Isyna1, Kics2, Kif7, Larp4, Lep, Lhb, Lif, Lifr, Lmna, Lpcat2, Lratd1, Lsm5, Ltk, Mad2l1, Manea, Mapk8ip3, Mapre3, Mgat5b, Mmp2,
Morn1, Mpeg1, Mtnr1b, Mybl1, Ncoa2, Ncoa4, Ncor1, Ngfr, Nmnat3, Nop53, Npb, Nr3c1, Nr3c2, Nrg1, Pbk, Pde3b, Pdlim4, Pecam1, Pgr, Plekhg5, Pnpla2, Prkd2, Ptafr, Ptcra, Ptger3,
Pwwp2b, Rab2a, Racgap1, Rarres2, Rasl10b, Rbp4, Rexo1, Rhpn1, Rp2, Rpl37a, Rrm2, Runx3, S100a7a, Sap30l, Scn2a, Scnn1a, Sct, Serpine1, Sftpc, Slpi, Sox15, Spata21, Sptbn4, Srd5a1, Srsf10,
Star, Tab1, Tbx1, Tcf15, Tead2, Tfrc, Th, Thap3, Tmeff2, Tmem151a, Tmem151b, Tmf1, Tnfsf10, Tnpo2, Tnrc6b, Tonsl, Top2a, Trpv6, Ttk, Ttll9, Ube2h, Vdr, Vegfa, Zfp13, Zmym5,
Zswim9
